Organism: Homo sapiens
Source: miEAA, TAM Function precursor

microRNAs (10):
- hsa-mir-15a
- hsa-mir-15b
- hsa-mir-17
- hsa-let-7d
- hsa-mir-21
- hsa-mir-223
- hsa-let-7a-3
- hsa-mir-196b
- hsa-mir-130a
- hsa-mir-155

microRNA set: Granulopoiesis
